microRNA set: Mesothelial cell
Species: Homo sapiens
Database: miEAA, Published cell specific mature

microRNAs (3):
hsa-miR-3921, hsa-miR-4775, hsa-miR-585-3p
